Organism: Homo sapiens
Source: Harmonizome dataset CTD Gene-Chemical Interactions
Set type: chemical
Association: gene-chemical associations by manual literature curation
Measurement: association by literature curation

Genes (161):
SRI FST FLG BIRC2 GDF15 SLC15A1 CD40LG EIF4G2 INHBA NCOA3 TNFSF11 IL10 PTH1R PLCB1 FOLH1 CDKN2D CASP3 RUNX1T1 NCOA2 IL4 CYP19A1 NR1I2 FASLG XIAP HR
CASP9 CEBPB G6PD RUNX2 NOS2 CD40 ABCB1 PTH KIT CDK4 VEGFA REN RB1 MAPK8 THPO CP KRT17 ITGAM SKP2 AKT1 ABCC4 PHEX CCL2 FGFR3 TP73
S100A9 MKI67 NCOR1 CASP6 TP53 IFNG BMP2 CXCL8 ACP5 B2M RELA KRT10 CXCL2 CCND1 SFTPA1 IL2 S100A8 NCOR2 MAPK1 CYP27A1 MGP CAV1 SFTPB BAG1 SPP1
KDR CTSB CASR NFKBIA CYP1A1 CD86 CASP8 KRT16 TXNIP PPARGC1A CDKN1A CYP3A4 BGLAP SEMA3F CLU CYP27B1 PPARG TNFRSF8 CRP COL1A1 EP300 IVL CCNC VDR BMP7
IL1A BAX TNFRSF11B IL1B GC SPARC CD80 FGF23 PTGS1 TGFB1 KLK3 IL6 ODC1 CDK2 HNF4A ABCB4 PTHLH MAPK3 PCNA CYP24A1 HSD11B1 TNF BIRC3 PTGS2 ALOX5
LEP CREBBP GH1 MAP3K5 EGFR JUN MZF1 DIO2 FABP4 MAPK14 RXRA CD14 BMP4 CXCL1 MED1 IL2RA CAMP CDKN1B CTNNB1 CSK CDH1 NGFR NCOA1 CALB1 FGFR2
BMP6 IL12B BCL2 IGFBP5 AR SEMA3B PLCB3 ABCC2 BCL2L1 NOS3 MCL1

Set: Calcitriol
A hydroxycalciol that is calcidiol in which the pro-S hydrogen of calcidiol is replaced by a hydroxy group. It is the active form of vitamin D3, produced fom calciol via hydoxylation in the liver to form calcidiol, which is subsequently oxidised in the kidney to give calcitriol. (Chemical Entities of Biological Interest Ontology, CHEBI_17823)
Link: http://ctdbase.org/detail.go?type=chem&acc=D002117
